slit-robo signaling complex
Homo sapiens, Harmonizome dataset COMPARTMENTS Text-mining Protein Localization Evidence Scores

A protein-carbohydrate complex that consists of a transmembrane roundabout (Robo) receptor, an extracellular Slit ligand and heparin/heparan sulfate. (Gene Ontology, GO_0071666)

Set type: cellular component
Association: protein-cellular component associations from automated text-mining of biomedical literature
Measurement: association by text-mining

Genes (40):
ROBO1, ROBO2, SRGAP2, SRGAP3, ROBO3, USP33, SRGAP1, ROBO4, FOXJ2, TBX18, LCP1, EMB, ONECUT1, GREM1, SPON1, TBX2, MAFB, ARTN, NKX2-5, GLCE, ANXA3, NRTN, EFNA1, DDR2, DAND5,
NTN1, S100A6, CELSR3, CNTNAP1, FOXA2, AFDN, SLC17A5, ADAM10, HOXB2, VHL, CDH2, SEMA3A, HOXA2, MNX1, WT1
